Transcription factor: FOXK2 (forkhead box K2) (part 2 of 3)
Species: Homo sapiens
Database: TFLink, small- and large-scale evidence

Targets, continued:
PRPF40B, TRIM35, RPS19BP1, KCTD7, TNPO2, DCLRE1A, BTF3L4, PFKFB1, CBLIF, AXIN1, LCK, ZBTB9, ACIN1, RAB21, ZBED1, CELF3, MTCL1, ZSCAN12, FOXD3, HSD17B11, C4orf36, RNASEH2A, ERVFRD-1, CLASP2, SRRM1,
NSUN2, ZNF146, ARMH1, FOSB, SLC26A8, CRYZ, SAE1, TMX4, SBK1, CCDC6, RBM6, CERCAM, AFF4, RCAN1, P4HA1, RBM22, LYPLA2, STRIP1, NOC4L, KCNJ11, CEP85L, CHST10, ADH4, HAGHL, SLC25A1,
GSTA4, LCP2, FAF1, MEX3B, ZNF189, PIP4P1, MOSPD3, CRBN, B4GAT1, GLCCI1, ZNF644, TTLL11, EYA3, NFIA, PRKDC, CUL7, CDK17, THAP1, RAB34, SEMA4D, STIM1, EEPD1, SLC2A8, FOSL1, MMACHC,
TBC1D14, TMEM267, RCN2, KCTD9, POR, MRPL51, AARSD1, IGF2R, SNAPC1, IFT122, FANCB, GFPT1, RTEL1-TNFRSF6B, PIM2, RAB29, PLK1, TSPYL1, RPL8, DNAI1, FOLR3, CREBL2, PUF60, RIPOR1, CFB, PHIP,
PRNP, KLHDC10, ING4, TSSC4, CHRD, KCNAB1, TMEM41B, GOT2, NSMCE4A, TTC27, TTLL9, HOMER2, ASIC4, CA13, COX17, ADHFE1, DAAM1, CITED4, TMEM38B, CLEC2D, CDKN2AIP, COX7A2, OSBPL2, GNL2, BLTP3A,
CCDC88A, PER2, HDAC2, ERC1, PARK7, MXI1, GPR146, PSMD10, CCDC159, ARB2A, VARS2, ARPC5L, KDM2B, RBL1, VWDE, TAF9B, CDIPT, COG2, EPRS1, NENF, BCCIP, NANOS3, HOXC5, RIN2, NCLN,
SCAI, LAMTOR5, DRG2, POLR1A, C21orf58, PTMS, PDE7A, LSMEM1, PKIG, RAD51AP1, MACIR, GBA1, MRPS14, MTERF1, RPL11, TRIM63, GFM1, CLPB, CKS2, CCDC59, WDR83, SOCS5, H2AC6, NFKBID, FASTKD2,
SHOC1, CLPX, AQP10, PTP4A2, ZNF277, ZNF500, ZNF101, BCAT2, SEC22B, ADAT2, PPAN, TTC4, SLC43A2, CDON, IFI6, ZNF670, TADA3, TRAFD1, DYNC2H1, TMEM9, PSMB5, VCL, ZSCAN9, H2BC4, RRM2,
FAM53C, GGA2, ERCC1, METTL16, TM6SF1, FBXO22, MARCHF8, FNDC3A, SHARPIN, C22orf23, UNC93B1, UCP3, POLR1D, CYBA, SUPT6H, ATP5MC2, SMAD2, BLM, ZMYM4, NSMCE1, LEPR, CBFB, HKDC1, CLCN2, TOR4A,
ACOX3, CIRSR, INVS, ARMC7, CCNYL1, ZNF891, RALGDS, ECSIT, ABCC2, HSPA8, TUBGCP6, IL1R1, ATG4C, SAT1, OTUD1, ZNF236, PAQR8, PIH1D2, PALM3, PEAK1, RBM17, AHR, ZNF133, EXOC8, ICA1,
HEMK1, CCDC191, HINT3, IL22RA2, PMAIP1, GATC, CRIPAK, SIGMAR1, ARMH3, ENDOV, PURG, CXCL2, NSMF, FDXR, GPD2, AMD1, SLC39A13, MTF2, CLDN15, RBBP5, CFL1, BLTP2, SCARB1, DNTTIP1, C11orf65,
GRK5, H2BC18, DDOST, GRWD1, CIC, SLC39A8, TRIM8, CFAP126, IST1, DNAJC16, RNF130, KAT6B, TAP1, SEC61B, DEPDC1B, KRT71, TTC28, CHD6, FEN1, DISP3, GUF1, CCDC85C, RO60, ZNF574, MIPEP,
RABGGTB, GPC6, SH3TC1, PPP1R11, BRD7, TUT7, ADAM9, LHX6, DCAF11, C5orf15, SLC23A1, SEL1L3, SEC31A, ANKRD36, BCL2L2, ZNF718, FOXQ1, PCYOX1, CALM3, INO80E, SPINK4, PIGU, BOLA1, CRNKL1, RPS18,
FEM1C, RILP, SEMA4G, ANAPC15, FAM110A, EXD1, AK9, ASAP1, SLTM, MZT1, SELENOS, ZNF688, COA6, CCDC187, MSH5, RAB3A, CNOT1, RNF207, HEXIM1, MAPKAPK2, GALC, PAK4, CSF3R, EIF1, THOP1,
NMNAT1, CGGBP1, FCRLB, CDK6, C14orf119, POLG, SDHB, ERMARD, UBN2, CPOX, MTX1, ATP8B3, RLIM, NDUFS8, MYO18B, FBXL18, PPP1R12B, LACTB2, PRKD2, ZNF395, TRAJ28, NPHS1, PCM1, PRRT1, CPQ,
PTPN1, PRMT9, EXOC2, HIPK3, UGGT1, CTTN, CSNK1G2, GDF5-AS1, GOLGA2, INPP5F, CCNA2, UQCC4, IRX5, TBC1D7, COL20A1, RAB14, CCDC32, ECM1, NR4A2, EFEMP2, ZNF268, DDIT4, PLTP, NAA50, SLC9A1,
CNBD2, PLPBP, GPATCH11, RAB2A, ZNF684, PRXL2B, MRPL10, TSPOAP1, NIP7, H2BC9, TMEM67, MTCL2, BRMS1, CISD3, CEP250, INF2, ACAT2, FUT1, SBF2, DYRK2, SNW1, CREB1, RXRB, WDR75, TOMM7,
CHCT1, SLC22A23, RNF6, BTC, NR4A3, BORCS6, NUDT7, NOC2L, DNAJC28, MAP4, ACBD5, GPHN, FKBP7, PDXK, GUCD1, HEY2, BECN1, TEX10, NEDD8, LMBR1L, SYCN, FCF1, OSTC, SPAG4, ASCC2,
LSM4, BBIP1, SIRAL2, SCRN3, PNPLA6, EBNA1BP2, RNF138, HOXB4, TIPARP, HBP1, ITGB2, MGLL, KHDC4, TEAD3, NOP53, FAAH2, ABTB1, SLC27A5, SNX16, TMPO, MBNL3, RTL8C, ATP7B, ZNF639, MRPL11,
CD5, ANAPC10, COL10A1, ZNF219, C1orf50, HECA, CNNM2, MFSD1, SOD2, HIP1R, SMIM12, UTP18, CNN1, C1orf232, PECAM1, ARL14EP, ZNF18, EXOSC9, HEATR1, LRRC8D, KIFC2, HP1BP3, SFR1, CCDC83, DOP1A,
GPR137C, IFT74, ELAC2, EPOR, ADGRL1, PANX1, SMARCC2, IMP3, GLYCTK, TBCE, NCOA2, LRP1, RICTOR, H2BC26, IRGQ, BPNT1, SNAPC5, WASL, HIF1AN, HSPH1, SP4, LIAS, FGD1, TFIP11, UTP14A,
EIF5A, ACP6, IKBIP, CPT1C, MRE11, N4BP2L2, ATP6AP1L, IMMP1L, UBR4, ICE2, PEX39, CPSF4L, ERN2, PPP4R3B, DHTKD1, TAPBP, STX12, GPR35, MIDN, ATF3, ILKAP, HEATR5A, RAP2B, SLC35F6, SETD3,
GSTO1, AMPD3, POLR3C, SYN1, DUSP5, LMAN1L, MED14, ALG10, SPG11, KLHDC8B, GCSH, ITPKC, NUDCD1, CACNA1F, USP34, ALG1, MST1R, DNM1, MFAP1, GPALPP1, RBFOX2, PPP4C, FNBP4, MBTPS1, DERL1,
DHX16, AKAP10, SLC25A46, TRIM66, HSPG2, PMEL, PTPMT1, ASPHD1, PPHLN1, ZNF473, UBQLN1, MPC1, TMEM150A, PCSK6, NUBP1, KCNK5, RHOD, PHF6, PQBP1, SRP72, SLC45A2, FBXO33, PODNL1, SEC13, DHRSX,
PINX1, UBL5, SPRING, UBAP2L, ATG7, ZNF621, CMBL, VMO1, ALDH1A2, RFFL, KIF2A, SYAP1, TBKBP1, USP53, SEC23B, RPS15, EIF4EBP2, NACC1, PRKCI, STX2, SP3, UQCC3, COQ5, SLC22A4, BCAP29,
DDX59, CDIP1, BBS9, EID1, ACSL3, ZDHHC7, RAB3IL1, NUP205, ISCA1, SRP14, ZNF587, MR1, POLR3E, TTC23L, CDADC1, ZNF81, ELL, SLC10A3, LMF2, ZNF41, TOM1, TMEM170A, SHPRH, SRSF3, SBK3,
TMEM43, DEPTOR, NR2F2, UBE2W, CHPF, CCDC50, COMT, MRPL13, ZCCHC9, MCM5, ATAD3C, UBE2T, RC3H1, RPL38, TBCC, BCAT1, CNTD1, KCNJ6, ELK1, ZNF821, SHC1, PEX11B, AVPI1, CYC1, CEP192,
LYSET, PGPEP1, SKA1, AP1M2, GOLGA5, SLC13A3, ANK3, PAK1, BAHCC1, ZNF567, GORASP2, SUMO2, CYBRD1, MRPL3, LRRC23, RPS19, SNRNP40, SCN9A, COLGALT1, FGA, MAP3K11, PLD3, PER1, SLC16A1, RPL34,
SH3GL1, ARFGEF2, VPS39, DESI2, BIK, ODC1, LEPROT, PRKRIP1, ZNF582, UIMC1, NOP16, ABHD4, MVP, LYPD5, GAPVD1, COQ7, HTR5A, BMERB1, LMBRD1, PBLD, DGKG, SUMF1, LBHD1, THOC6, KIAA1586,
FICD, KDM6A, AFG3L2, EAPP, SCNM1, TMEM143, LRRC3C, RAF1, BORCS7, AAR2, ZC3H15, RSRC1, SUOX, RAD54L, MPIG6B, COX8A, ATL3, DPM1, ARHGEF1, ADCK5, HAGH, SPG7, DCAF13, ELOVL1, SLC25A40,
TGFBR2, APOLD1, TTC31, PCYOX1L, ANTXR2, POLR2C, MAN1B1, HUS1B, ALS2CL, ATP6V1G1, HOXD1, EEF1D, AHCYL2, SDSL, PPP3CB, UBE2Q2, SPRED1, POLE2, UBA1, SURF6, PEX12, CHD1, UBL3, PET100, DPP3,
OXSR1, GIMD1, C19orf73, ATF6, LNPEP, MAPK3, MTFP1, DDX50, OAS1, GPRC5C, HSP90AA1, CLNS1A, FNDC3B, CDK20, RNGTT, SRFBP1, COX5A, SMARCA1, TCP1, RRAGC, NDUFV3, CD300A, STT3B, PCED1B, FBXO15,
LMNB1, MAD2L1, ANP32B, VSTM2L, BTBD2, UBOX5, CFAP54, MKLN1, CCNK, PRMT3, KDM4D, TENT4A, ADPRM, NOLC1, SWT1, PDCD2, MAGEB2, ALG11, METTL4, GCLM, SLFN12L, REV1, MIER1, STARD3NL, PSD4,
SEC14L2, PUM2, BCL6, ZNRF2, NEK4, TUBG1, RNF208, LRP4, ARMH4, MRPL41, IQGAP1, FARS2, SORT1, CCL20, SRSF1, RXFP3, EIF1AY, ATP5ME, TCERG1, HFM1, ZNF84, NDUFAF3, EIF1AD, NUDT5, SBNO1,
FAM43B, ZFYVE28, AHSA1, BCKDK, ASXL2, RPS7, RPL23, PGD, ZBED11, ZC3H4, ALG14, GXYLT1, POMT2, KRT8, COX19, PPP1R12C, HAUS8, STMN1, NDUFS4, CCDC121, AURKA, RBIS, PTCD2, SOX18, NFKBIE,
PSMA5, MRPS31, MFSD11, FBXO30, ZNF280C, STARD4, UFC1, LMLN, MRPL50, MSL2, TLE4, SLC4A2, CTDSP2, PCCA, EPCAM, SLIRP, NDUFS6, MZF1, MIA3, TEX13A, SLC7A11, TIPRL, KPNA3, SETD1B, ATP6V0A2,
PNRC2, NUDCD2, ERCC8, BCL9, CACUL1, NUDT21, METTL9, CALD1, TIMM23, GPR108, ABCA6, HEXA, SLX4, LONP2, HNRNPK, RFC3, GALT, NBL1, UCHL3, KIAA0930, MPG, HSF1, RBCK1, CFAP57, ARHGAP1,
SNORC, IGF2BP1, ATP6V1E2, DENND3, ZNF789, CNR2, ZFP91, SNRNP35, RBM7, KATNB1, KLHL18, TOPORS, DPY19L3, SULF2, STT3A, OXNAD1, ARID3C, RAB39A, SPCS3, CPPED1, WWOX, CFDP1, FAM107B, C3orf38, CLPTM1,
CLP1, ATF7-NPFF, ITPR3, ACOT9, SMPD4, DICER1, ZNF396, RNF121, JTB, AVPR2, CIRBP, ZNF177, RANBP2, TUBB, SERP1, WFDC3, PRPF8, SLC38A6, RCL1, ZNF3, LCMT1, TSPAN32, RABEPK, CNOT11, TRIM39,
KDM5C, KRT19, TM4SF19, GPR156, AP3S2, SNX5, RNF11, ITPRIP, LOC441493, GALNT4, ZNF671, ZNF512, ADAP1, IFT70B, LIN37, LEPROTL1, CBL, LTO1, H2BC11, MTRFR, SNX14, CDK16, GNB4, EI24, KLHDC3,
NUBPL, TAF2, PNPLA4, WNT3, TBX18, BUD31, SPRYD3, LYRM1, ZNF227, TMEM114, CRTC2, RNF126, MICB, KLF16, ZBTB35, DNAL1, PCGF5, GOLGB1, DNAJB6, STK4, FNTB, IDNK, CDKN2D, ACBD6, UQCC6,
REXO5, RPL30, CALR3, IPPK, AKAP9, CTDP1, ZNF74, YJU2, FOXO1, ADAMTSL5, KLK8, ERVK3-1, XBP1, PRR3, SLCO2B1, RPL13, PDYN, ZER1, CFAP210, ANKRD45, XRRA1, TMEM205, FAM76A, TAF11, RACGAP1,
CUX1, CIT, ZDHHC9, VPS51, APOC1, MAML3, COA4, CTPS2, STX4, ZBTB12, SYNGR3, ALKBH1, ADIPOR1, SON, RECQL5, ARPC2, SF3B3, PMS1, SETD9, ETAA1, CP, FHIP2B, PARS2, ZNF324, ARHGAP11B,
DENND6B, PXYLP1, C10orf53, ELOC, HIBADH, RAB37, EAF1, DDX18, KYAT3, ABCF2, LLGL2, RPS2, PSMB1, ARHGAP30, HUS1, RPL18A, WASHC2A, FEM1A, TMEM79, CIMIP6, TSLIG3C, ZNF600, KARS1, PAICS, CBX2,
RLF, ETFDH, ZNF350, PARL, ZNF592, PPP1R2, KLHL5, ZC3H7B, CNGA4, MAML1, ARHGDIG, RMC1, BZW2, RELA, SPAG7, COPS2, METTL22, BSCL2, ALDH2, DHRS2, TMPRSS6, SMYD3, SLC25A33, FKBPL, SPINK9,
LAPTM4A, PSMD1, SUPT3H, SNRPC, KRTCAP2, TRAPPC2, RNASEK-C17orf49, QNG1, WDR77, MORN1, CCN1, BBS12, TARBP2, AARS1, SEC62, SNTB1, NUP50, RSPH6A, CCND3, FOXL2NB, H1-10, HSP90B1, PIGBOS1, RPN2, SKIC2,
FOXL2, BCKDHA, ZC3HAV1, CCNE2, SIX4, CTSL, SMIM10L1, RECQL, TARDBP, BOK, TSGA10, YPEL3, BRCA1, FKBP3, RFC4, JMY, CENPQ, UBE2QL1, ITGAV, AURKB, GAREM1, ZFP90, ZNF565, ROCK2, SHOX,
SELE, ECHDC3, NAPEPLD, NECTIN2, FTL, DYNC1I1, VEZT, SRPK1, PRPF18, PIPOX, MEIS2, CAT, TRMT10A, ZMYM3, DENND2B, GNA12, DBR1, KIF18A, SRCAP, KIF22, CTNNBIP1, BSN, SESN1, CFAP263, TK2,
RNF19A, CDR2, NFE2L1, CENPL, FOCAD, HSPBAP1, MARCHF3, TMSB4X, GNA13, ZNF33B, ITGAE, TRIM41, NRAS, MRPL54, ARHGEF28, WDR45, NARS1, INO80B-WBP1, TP53BP2, CDC26, PPIA, ZKSCAN5, PDK4, ETNK1, PKM,
SCGB2A1, C8orf82, DDR1, TYK2, NDUFS5, GDF5, CEP76, ST20, NUMB, SLC25A14, KCNC3, THAP6, BZW1, ANXA1, TRAF5, CAPN11, GALP, H2AC20, GMFG, GNG3, TGFB2, C21orf91, METTL1, SLC35E3, RBM3,
TRAPPC5, PDAP1, HNRNPUL1, CFAP99, TNNT2, NCAPD2, LY75, GLOD4, HARS2, FGR, ANKZF1, POLR2G, TSG101, TTC9C, RNASET2, AFTPH, AUP1, COPB2, PAF1, FBXL12, CITED1, HIVEP1, PSMA3, ELOVL6, DDX17,
NTRK1, MLH1, DUSP10, TRIM44, CDV3, APOL6, NFKBIL1, FADS3, APEX1, METTL21A, RPL6, MEGF11, ITGAM, CHMP1B, SAA1, SGK1, KCNQ5, SPPL3, TTC3, ARHGEF6, FNBP1L, HIPK1, ANKRD33, KLHL24, FSTL1,
ISG15, MAPK1, ZNF19, CENPW, PIP5K1C, ZNF326, SMIM20, ATF4, RNF8, KBTBD6, HEXB, MITF, LSR, SIRT1, POLN, RIC8A, NID2, MYBBP1A, CISD2, TOGARAM1, TXNDC2, UMPS, GOPC, GET1, FOXRED1,
NANP, CATSPERG, FGFR1, DROSHA, IPO7, BMP2K, F8, TRIM37, CCNT2, SFT2D1, IARS2, FAM178B, ABCA7, ZNF304, TSC1, PRKD1, EIF2B5, SMARCD2, CHIC2, BTK, MPI, VILL, SLX4IP, SPHK2, MPLKIP,
EMC7, ZBTB14, DENND6A, RTBDN, RNFT1, TPRA1, RING1, GPATCH4, GATM, ORMDL3, NOL10, SETD5, F2RL3, RAVER1, COG5, GYPC, SLC25A44, RGS5, HPGD, CSNK2A2, TGFBI, AQP8, BRWD1, PET117, PPP2R3B,
MCEE, GMPPA, MEF2C, IL10RA, SLC35E1, TMBIM1, CLHC1, TUBB1, CASP8, TTC16, ZFYVE16, CANT1, B2M, HPS4, MAGEH1, IMP4, NKTR, CAGE1, AURKC, DMAP1, SELENOI, UNC13D, TRIM67, POC1B-GALNT4, WDR43,
SRRM2, TMEM139, EHBP1L1, OXCT1, CRIP3, GOLIM4, CTNS, TIMM8B, HYAL3, ARRDC4, ABCD4, NUDCD3, CCZ1B, BPNT2, SLC35G6, PPOX, MED31, CNIH4, NUP214, PROKR1, SMC6, YIF1A, RMP64, EXOC1, NUP62,
CTR9, SAC3D1, HSPB2-C11orf52, EDF1, ASB7, PARN, UFSP2, USPL1, SELENBP1, RBM15B, VPS13B, RHOA, DYNC2I2, NCOA6, BRIX1, RIPOR3, PWWP3A, SAMTOR, USP3, TCF3, GCK, ING5, NUBP2, PHLPP1, EEF1A1,
TSLIG3A, HSDL1, RPS28, IGLV10-54, CEP43, KRIT1, PGAP2, ZW10, IP6K1, PDCD4, ABCE1, AP3B2, TMEM209, GHRL, PRPF38A, SRXN1, ZMAT2, NOA1, PWP1, PPP2R1B, PANK3, PSMD2, TAS2R14, LEO1, ARL3,
CRAMP1, USP11, HPN, TMEM123, KLK2, ANKRD54, POLI, CNGA1, VTI1B, YIPF3, KDM2A, FER, ARL6IP1, DUSP23, SLC75A1, ISG20, GABPB2, AKAP8L, TOB2, NDE1, CDK11B, POLE3, DDX3X, KRCC1, MRPL18,
RTF2, IGF1R, IPO13, MED15, CHCHD3, CASC3, FAM234A, KIF18B, RSPH14, ZHX1-C8orf76, WDR37, PCNX3, CYP20A1, ZMYND12, PSMG1, ZNF622, PFDN4, LEF1, AP3M1, TVP23B, NAP1L4, EDEM3, FBXL17, NKAIN4, RSL1D1,
UBE2G2, CDC27, PLXNA2, MAP4K4, TMEM138, CASP9, CREB3L4, TICAM2, ZNF487, CHRNA5, GFY, COQ10A, SERINC3, KLHL27, PRKAB2, BRD4, GNPTG, ORAI1, APOL1, GORAB, MIB2, CAPG, DYSF, GVQW3, WDR76,
CALCOCO2, S100A6, MARCHF9, KCNJ14, ITGB8, ZNF426, TBC1D10A, ARG2, CKAP2L, TICAM1, GDA, EOLA1, PITX3, CASS4, ZDHHC13, INTS5, TMEM275, MAP2K3, PPRC1, CPAP, SH3BP5L, LANCL1, ZBTB6, RAB3GAP2, CNTROB,
CCDC86, PSMA2, TNPO3, ELP4, MAP3K3, WDCP, SCAF1, CAPN7, RSBN1, UBE4A, FMNL2, SPRTN, ZNF251, TIMM50, INSIG2, SIAH2, SAMM50, ALG1L1P, NUP155, UTP3, LMO2, RNF5, FANCM, RACK1, API5,
PLAUR, NEURL4, SLC60A2, SLC25A43, ULBP1, EIF4A3, EEF1B2, CPSF2, CCN2, ACLY, PAN2, KMT5C, MRPL1, OS9, ACSL6, A2M, MECOM, WDR35, DDX21, NADK2, GLB1L2, DEPP1, GLRX5, NR2F1, DYNC2I1,
SOWAHB, ACTN2, NDRG1, DACT3, SLC4A8, TM4SF1, GK, LAMTOR3, CCNI2, MOB1B, CNPY4, MAB21L4, NGRN, FGF11, C1orf52, LRRC41, CCDC24, UROS, PPEF1, SENP1, ANAPC4, UBXN6, NMRAL1, MUC4, IPO4,
TIMP1, RPS23, RNF19B, AP4E1, ZNF83, FOXO4, DNAI4, MEGF6, HNRNPDL, DBT, GOLM2, LIMS1, CCT4, GM2A, KLHL7, SLC25A42, IBA57, DNAJC1, FBL, EPS8L2, IL15RA, CDC25A, MOCS3, SNU13, GOLPH3L,
FAM174A, ALOX12, ATR, DNAAF19, FBF1, MUC1, YY1AP1, LTV1, YARS1, GANAB, LYN, PPTC7, ATP6AP1, BMS1, TOP3A, RNF187, CCDC28B, ST3GAL4, ATP5PD, FBXL19, ZZZ3, ZFP37, STAM, FYTTD1, HMMR,
DERL3, TSNAX, CYP4V2, N4BP2, CCDC169, C3AR1, CELSR2, EHD1, EMC2, PACSIN3, AAMP, EVI2B, CCL25, PFDN1, KLHDC4, NAA25, SKIC8, FCHSD2, ADCY7, SPESP1, TMEM60, ARL6IP5, CXCL17, HMGCR, OSBPL9,
FAM169A, C16orf46, RCOR3, OGFOD3, C5orf22, CCNL1, CCDC9, LGALS1, SRSF10, PYGO2, SART1, PIGF, SNUPN, C1orf74, CDC42SE1, ACY1, MAP7D1, VRTN, NIBAN3, AXL, TMPRSS12, COASY, KIF2C, UNC79, DNAJB4,
SLC25A29, SLC6A9, ZNF845, MON2, SGK3, PHKA2, SLC25A37, CCDC68, GALNT5, PLLP, ITSN2, SUZ12, MOSPD2, GCLC, PFDN6, PAIP2, TLCD3B, ZNF594, RD3L, CNPY2, EPB41L4B, OTULIN, PRR11, NCBP1, KHDRBS1,
ASPH, ARMC5, ATP1B2, TASOR2, DNAAF1, PISD, NDUFAF6, NF1, TRIM25, ADH5, HMG20A, ZSCAN18, GTF3C6, NUP107, PPP1R13L, PRICKLE4, ZBTB4, MTIF3, CNOT6, SCAMP3, TRIM33, EMC9, DNAJB11, PAXIP1, NAA15,
SMARCAL1, OAZ2, PKD1L2, UBE2Q1, ZNF518A, LACTB, DNAAF5, TCHP, SIPA1, DNMT3B, SYVN1, POP7, ZMYM6, CTNNBL1, DDAH2, TAF3, SPACA5, AREL1, ZSCAN26, CFAP299, PUS7L, ZNF493, ABCB7, KLHL26, ATXN2,
LENEP, TMEM219, SPATA4, SRP9, GKAP1, HNRNPM, ADGRF3, ZNF296, CRISP3, PCCB, OTUD7B, ASDURF, MKKS, MAP3K10, RIF1, RHPN2, CABLES1, MSMP, MRPL46, PRADC1, C19orf81, PPM1L, TRAPPC2B, C4orf46, CWF19L1,
REEP6, PYCR2, SH2B3, CAAP1, PEPD, ATG3, NOTCH4, ITGA5, PDHA1, CKLF-CMTM1, PSMD3, SOHLH2, DNAJC2, ASPM, SPRY2, NCKAP1L, SLC35B3, SMCR8, SCAF11, NUDT15, ASB8, RFX5, RPF2, PACS1, TOMM70,
TNKS2, EPC2, ZNF345, CHM, PLIN1, MAN2C1, EEF1E1-BLOC1S5, EMSY, MRPS7, ARNT, RPL7A, ASCC3, CHCHD2, ACADSB, DAND5, FBLN2, P3H3, MED21, LPIN2, PCSK4, PIGV, ZBED8, SLC39A6, CCDC174, ACTMAP,
ZNFX1, IMPA2, PHTF2, MGAT2, PJVK, MYG1, TGFBR1, PGGT1B, CCNB2, FBXO4, RNFT2, MRM3, PATL1, NPC1, SYT2, SLC38A1, DNAAF10, AZI2, RND2, MBL2, SPATA2, STAMBP, GART, TTC8, SLC35F2,
PIGL, GOLT1A, UHRF2, CCT7, SCAPER, FEM1B, RHOF, FRS3, HMGXB3, CNOT9, DYRK4, CCT6A, CAPN13, RABGEF1, TWF1, ELP2, DNM2, SPAG5, HBE1, DHPS, DIXDC1, SLC12A6, DUS2, RRM1, THRAP3,
UBALD2, HAVCR2, IL13RA1, GTPBP3, SUPT7L, AXDND1, UPP2, KNG1, NPW, SMIM30, TIGD2, NDUFA9, TINF2, NUP43, HSPA4, SUDS3, ZFP91-CNTF, DEMA1, ETFB, SAV1, COMMD5, KPNA1, FAM227A, EVA1A, RPP14,
PAPOLG, WNK1, MZT2A, HMBS, TMEM273, SLC41A1, MICALL2, ZDHHC4, ABRAXAS2, SNCG, CHD2, CAMK2N1, TSNAXIP1, CEP120, NACA, KRT28, ADAM10, VPS26B, ARHGAP24, CASKIN2, ZNHIT2, NOB1, MOSPD1, REEP4, VAMP7,
GFI1B, APOA1, CDKL1, ZNF160, TAOK2, ARPC1A, RMDN3, TMEM169, RFX1, TBC1D10B, TMEM245, PABPC1, NECAP2, HYPK, ORC6, TIMM8A, GNAS, ARL6IP6, NR2C2, AP1G1, TRAPPC9, NOL11, VPS4B, SRGAP3, PREPL,
AAGAB, SLC38A5, LIN52, RLN3, NPHP1, CRACR2B, NFIL3, SGMS1, PCYT1A, APOOL, PIGP, EIF2B1, CCDC87, PALB2, MICU2, TMEM87A, MANSC1, N4BP2L1, PSME3IP1, BEX4, FBXW7, GULP1, GDF9, E2F5, STXBP2,
EIF4A1, ZNF766, CHLSN, APOL3, NKIRAS1, NAT10, TENT5B, AQR, ARMC3, MED27, KCNRG, VPS72, QPCTL, RBM10, AP4S1, TRMT13, TEN1, ZFAND2A, PDIA3, ACTR2, LSM8, BLOC1S3, DNASE1L1, POLR2L, CDKL3,
SH3GLB2, LPXN, COPS7A, PLEKHB2, DENND4A, PDHB, OR4N5, HSPA13, KRTAP19-1, ZNF142, DDX49, MED19, MYCBP2, MDGA1, CCDC9B, ALDH1B1, TRAPPC1, LGR4, RPL31, HNRNPH2, LMTK2, PURB, AMMECR1, LOC402624, ABCD3,
LIPE, BOD1L1, TMEM242, BRK1, SNX21, EXOC5, COPA, POLL, TACC3, PNMA1, LRIG2, RAD50, WRAP73, ALG10B, ERH, CDH15, MIS18A, ADGRE2, METTL6, THOC1, UBTD1, RALBP1, SYNJ2, TLCD4, ZSCAN2,
MTG2, CFAP61, NSUN4, TPT1, ALDH5A1, ZNF839, BUD23, SLC35B2, ACVR1, TIPE1, ATF6B, PPIB, CHMP4C, SUV39H2, LRCH4, ZNF48, HADHA, GAS2, GTF2H1, EIF2B4, AP2M1, BET1, APEX2, ILRUN, USP48,
TMCO6, SH3GL3, DDX52, H2AC21, RPL35A, TUBA1B, TRIP4, HDAC3, AAAS, SLC40A1, SEPSECS, SERPINI1, GOLGA3, C15orf61, VPS8, ANKRD13C-DT, POP4, MUTYH, NFATC2IP, REEP5, TRADD, MITD1, ARL1, NOCT, GATAD1,
TXNL1, ANKRD13A, ANGPT1, CEP104, FOXJ3, ICMT, BPHL, EPS8, ZNF736, DYRK3, SLC25A38, ZMAT5, FAR2, MAFA, LNPK, PRSS16, PACC1, HPS3, GMEB2, DENND1C, R3HDM2, KLHL28, DBF4B, TMEM63B, GTF3C4,
MIEF1, PSMD11, BSG, CBY1, POGLUT2, SPMIP8, RPL27A, DNALI1, NAA11, ANKRD13D, THEM4, SHISA4, VPS37C, NOP58, NAGPA, RSF1, SEC22A, LTN1, DHX34, RPL32, PAAF1, PIN4, FLOT1, DRAM1, TAF1A,
MT-ATP6, RALGPS1, NUDT18, GALNT10, POLR1H, RAB33A, PHYH, MARCHF5, TTC14, SLC61A1, CCDC124, PTPRF, ESPNL, WEE1, EPM2AIP1, BPTF, SSBP4, PDE4C, MOB3C, FBXO32, PSMD12, TNFRSF10B, ST13, HEPH, UCKL1,
CRYL1, QARS1, PIK3R3, PPP1CC, HCRTR1, NUCKS1, NUDT6, MEIG1, STAG3, TMEM160, ZSCAN30, ZNF169, GTF3C1, SPATA20, SLC31A1, USP4, SLC35A4, TMEM33, GPN1, RNF13, AIG1, MLLT1, PMP22, PSMB2, ZNF432,
AQP1, FHIP1B, MRPL19, OSR2, RPS9, WAS, INSR, NFAT5, FSD2, EVL, EML3, C9orf85, AP3M2, NRBF2, EFCAB7, CASD1, CRPPA, APOC2, CEP295, C17orf75, DRG1, LIN28A, RNPEP, KSR1, DCP1A,
ERAL1, IL4I1, TRIM11, ACVR2A, DBP, CDCA8, ZNF35, PIGB, STK16, UBE3B, OR2AT4, NDUFC2, MRPL42, ATF7, NEK10, MRPS33, RRP9, ECHDC1, FBXO11, COPG1, SCRT2, PPFIA4, CFAP96, SLC35B1, MAST4,
THUMPD1, VWA7, ZNF561, AP3S1, PYGL, FBXL13, ATP9B, C9orf78, CTU2, UBXN7, LRFN3, TMOD1, DPH2, NDUFA6, ANKS1A, LARP1, COPZ1, ZNF311, TRIB1, ARL14EPL, MFN2, HAT1, KDM5A, KLHDC1, MFSD2B,
POM121C, COG8, TKFC, GLI1, MORN5, ZNF787, IL23A, TBC1D25, AP1M1, CSTF1, SSBP1, FAAP100, PIP4K2C, NASP, CEP135, NBDY, MBTD1, PRDX6, OXR1, PDCD6IP, ZNF669, JARID2, YIPF5, MSTO1, CRIPT,
KLHL22, BABAM1, ESD, PDCL3, PTER, RIOK2, FAM89A, MRPL24, SSBP2, WNT2B, TBX6, IRAG2, RAB7B, RAD17, NCBP2, TRIM7, BIRC3, MAST2, RUNX1T1, MCAM, SSX2IP, KCNH2, OGFOD2, FAM234B, TRPC4AP,
SACM1L, CITED2, SHROOM1, AKNA, RBKS, DMPK, CCDC138, ATP11A, KIZ, UTS2B, MAPK8, SMG7, C8orf44, CCNB1, CCT5, PARP12, KLC2, AMN, RNF26, INTS7, SERBP1, ZNF428, MRPS18A, TMX2, RNF114,
ZNF558, GPR160, SNX1, KDM6B, MRPS2, ZNHIT1, LRP2BP, TXNDC11, SKIL, TMEM183A, LAMTOR1, RPS6KA5, SEC16A, ANKRD37, ATAD5, PNPO, ZDHHC8, SART3, LIG3, CLCN6, ZNF253, MYLIP, KLF2, CDC123, PPT1,
AKTIP, PRR5-ARHGAP8, ABLIM1, TAMM41, GNS, TSKU, SYT12, VPS52, MAP2K1, FERMT3, EDRF1, TJP3, CXCL8, ODF1, SYNGAP1, OR51B5, PFKFB2, AIP, RPL36A, CIPC, TPD52, SMAD5, AKAP3, TMEM50A, PPIL3,
G6PC1, TZMP1, SRSF2, IGF1, NUP98, ZSCAN21, MMP24, ZNF79, CCZ1, TNS2, RPL26, FZD2, NDUFC1, MED17, C18orf32, RPL21, E2F6, ANKHD1, ERG28, RGS2, AGPAT4, GID4, NDUFAF7, STYXL1, FBXL14,
FAM186A, C9, FAM227B, DPH1, CENPT, IGFLR1, SCAND3, ZNF678, TEAD2, KIF15, COX4I1, AMT, ZEB1, RFC1, COQ8A, CCAR2, CDO1, LARS2, MAEA, LSM14A, S100A11, PRAME, FUS, RPUSD2, METTL13,
YBX1, HTRA2, PTGER3, EBI3, MEAF6, ZBTB20, ITIH1, TPBG, CHCHD1, ZNF280B, ZBTB41, SETDB1, TYW2, RPS3A, NKAP, POLD1, GADD45B, ZNF584, PIGS, TFRC, ENPP3, ZFC3H1, ALKBH7, GTPBP1, SMCO4,
RNF220, TRIP6, SCAMP5, SMCO1, ZDHHC3, OPN1SW, PFKL, NDUFS7, HSPA14, FAM174C, PARD6A, YIPF1, SIRT4, LRP3, RMDN1, PINLYP, CIP2A, PMF1, ARPC1B, MCRIP1, GTF2E1, ANKRD12, RPA2, PRKAA1, CLUL1,
RUNDC3A, UBFD1, SSNA1, GATA1, DYNLT3, SMG9, HOXC9, CPT1A, C12orf43, SPTBN4, GEMIN6, ESR2, ZNF106, PKMYT1, RABIF, TMEM131L, VKORC1, CEP164, TLCD4-RWDD3, YIPF2, SLC25A16, SERINC4, KDM7A, MMADHC, THRB,
RGS9, POU6F2, CCDC125, ERCC6L2, SLC45A4, DLL3, NIPSNAP3A, HERPUD1, LRFN4, TAF1B, PLXND1, ANKRD36C, EIF5, FBXO24, B3GNT2, PLPPR3, GON4L, MON1B, LMBR1, AP3D1, DCTN4, DTWD2, JKAMP, B3GALT6, DKC1,
ZSWIM7, PHC2, TUBB4A, DLAT, BIVM-ERCC5, WNK4, DSTYK, NDUFA7, RFXANK, MKRN2, CCNB1IP1, PTCH2, FAM8A1, RB1CC1, SMAP2, ANO6, RAB1B, PPP2R5E, ARHGEF7, IRF2, SS18L1, MPC2, RAB18, SLC51B, COX10,
MDH2, SAMD4B, CYB561A3, SELENOW, DOK6, TMEM164, DUT, TRIM2, SERPINE1, LRRC63, GPANK1, ZNF17, FCMR, APAF1, BCAR1, F11R, KNL1, PELP1, MSMO1, MEIS1, SYS1, RABAC1, APOBEC3C, EAF2, COP1,
RBM41, HBD, LASP1, TDP1, AANAT, RPP30, BTBD19, USP8, AZGP1, GLA, HOXB9, C19orf53, STARD9, DYNC1I2, HDAC7, PGK1, DRC10, ZUP1, SMTN, CLN5, FDPS, TRMT2B, PDK1, ZKSCAN1, PLA2G12A,
MTMR4, STMN3, THUMPD3, SLC25A36, PPP4R4, TXLNA, SF3B5, CDK5RAP2, HJV, MIX23, KLF1, MDN1, C19orf38, RNF215, SCYL2, SGO2, NR1D1, NUP88, MANBAL, LBHD2, EIF3E, RTL6, LRRC27, NME7, RAG1
